Organism: Homo sapiens
Source: Alliance of Genome Resources disease annotations
Evidence codes: IAGP association of genotype and phenotype; IDA direct assay; IEA electronic annotation; IEP expression pattern; IMP mutant phenotype

Associated genes (230):
- ACVRL1: marker via orthology, IEA based on Acvrl1 (Rno)
- ADAMTS1: marker via orthology, IEA based on Adamts1 (Rno)
- ADAMTS4 (ADAM metallopeptidase with thrombospondin type 1 motif 4): marker via orthology, IEA based on Adamts4 (Rno)
- ADARB1: implicated via orthology, IEA based on Adarb1 (Rno)
- AGER: marker via orthology, IEA based on Ager (Rno)
- AGT: marker via orthology, IEA based on Agt (Rno)
- AHR: implicated via orthology, IEA based on Ahr (Rno)
- AIFM1: marker via orthology, IEA based on Aifm1 (Rno)
- ANG: marker via orthology, IEA based on Ang (Rno)
- ANK1: marker via orthology, IEA based on Ank1 (Rno)
- ANK2: marker via orthology, IEA based on Ank2 (Rno)
- APOE: marker via orthology, IEA based on Apoe (Rno)
- AQP4: marker via orthology, IEA based on Aqp4 (Rno)
- ATF2: implicated via orthology, IEA based on Atf2 (Rno)
- ATP5F1B: marker via orthology, IEA based on Atp5f1b (Rno)
- AXIN2: marker via orthology, IEA based on Axin2 (Rno)
- BACE1: marker via orthology, IEA based on Bace1 (Rno)
- BAX: marker via orthology, IEA based on Bax (Rno)
- BBC3 (BCL2 binding component 3): marker via orthology, IEA based on Bbc3 (Rno)
- BCL2: marker via orthology, IEA based on Bcl2 (Rno)
- BCL2L2: implicated, IDA PMID:12571640 | marker via orthology, IEA based on Bcl2l2 (Rno)
- BDNF: implicated via orthology, IEA based on Bdnf (Rno)
- BEX3: marker via orthology, IEA based on Bex3 (Rno)
- BNIP3: marker via orthology, IEA based on Bnip3 (Rno)
- C3: marker via orthology, IEA based on C3 (Rno)
- CAB39: marker via orthology, IEA based on Cab39 (Rno)
- CAMK2A: marker via orthology, IEA based on Camk2a (Rno)
- CASP3: implicated via orthology, IEA based on Casp3 (Rno)
- CASP7: marker via orthology, IEA based on Casp7 (Rno)
- CASP8: marker via orthology, IEA based on Casp8 (Rno)
- CASP9: marker via orthology, IEA based on Casp9 (Rno)
- CAV1: marker via orthology, IEA based on Cav1 (Rno)
- CBL: implicated via orthology, IEA based on Cbl (Rno)
- CCL2: marker via orthology, IEA based on Ccl2 (Rno)
- CCL20: implicated via orthology, IEA based on Ccl20 (Rno)
- CCNH (cyclin H): marker via orthology, IEA based on Ccnh (Rno)
- CCR6: marker via orthology, IEA based on Ccr6 (Rno)
- CDK5: marker via orthology, IEA based on Cdk5 (Rno)
- CEBPA: marker via orthology, IEA based on Cebpa (Rno)
- CHKA: marker via orthology, IEA based on Chka (Rno)
- CLDN5: marker via orthology, IEA based on Cldn5 (Rno)
- CREB1: implicated via orthology, IEA based on Creb1 (Rno)
- CREM: marker via orthology, IEA based on Crem (Rno)
- CSF3: implicated, IDA PMID:12624302
- CXCL12: marker via orthology, IEA based on Cxcl12 (Rno)
- DAXX: implicated via orthology, IEA based on Daxx (Rno)
- DBN1: marker via orthology, IEA based on Dbn1 (Rno)
- DFFB: marker via orthology, IEA based on Dffb (Rno)
- DLL4: marker via orthology, IEA based on Dll4 (Rno)
- DUSP1: marker via orthology, IEA based on Dusp1 (Rno)
- DUSP16: marker via orthology, IEA based on Dusp16 (Rno)
- EED: implicated via orthology, IEA based on Eed (Rno)
- EIF2S1: marker via orthology, IEA based on Eif2s1 (Rno)
- ELANE: implicated via orthology, IEA based on Elane (Rno)
- ELK1 (ETS transcription factor ELK1): marker via orthology, IEA based on Elk1 (Rno)
- ENTPD1: marker via orthology, IEA based on Entpd1 (Rno)
- EP300: marker via orthology, IEA based on Ep300 (Rno)
- EPO (erythropoietin): marker via orthology, IEA based on Epo (Rno) | implicated, IDA PMID:24702327
- ERCC1 (ERCC excision repair 1, endonuclease non-catalytic subunit): implicated, IMP PMID:19440222 | marker, IEP PMID:19440222
- ERCC6: marker via orthology, IEA based on Ercc6 (Rno)
- ESR1: implicated via orthology, IEA based on Esr1 (Rno)
- ESR2: implicated via orthology, IEA based on Esr2 (Rno)
- F11R: marker via orthology, IEA based on F11r (Rno)
- F12: implicated, IDA PMID:16533887
- FADD (Fas associated via death domain): marker via orthology, IEA based on Fadd (Rno)
- FAS: implicated via orthology, IEA based on Fas (Rno)
- FGFR1: marker via orthology, IEA based on Fgfr1 (Rno)
- FGFR2: marker via orthology, IEA based on Fgfr2 (Rno)
- FMR1: marker via orthology, IEA based on Fmr1 (Rno)
- FTO: marker via orthology, IEA based on Fto (Rno)
- G6PD: implicated via orthology, IEA based on G6pd (Rno)
- GAD1: marker via orthology, IEA based on Gad1 (Rno)
- GAD2: marker via orthology, IEA based on Gad2 (Rno)
- GCH1: implicated via orthology, IEA based on Gch1 (Rno)
- GHSR: marker via orthology, IEA based on Ghsr (Rno)
- GJA1: marker via orthology, IEA based on Gja1 (Rno)
- GJB6: marker via orthology, IEA based on Gjb6 (Rno)
- GLRX: marker via orthology, IEA based on Glrx (Rno)
- GLUL: marker via orthology, IEA based on Glul (Rno)
- GOT1 (glutamic-oxaloacetic transaminase 1): implicated, IDA PMID:24407245 | implicated via orthology, IEA based on Got1 (Rno)
- GPX3: marker, IEP PMID:30098076
- GRIN2A: implicated via orthology, IEA based on Grin2a (Rno)
- GRIN2B: implicated via orthology, IEA based on Grin2b (Rno) | marker via orthology, IEA based on Grin2b (Rno)
- GSR: implicated via orthology, IEA based on Gsr (Rno)
- H2AX: implicated via orthology, IEA based on H2ax (Rno)
- HAVCR2: marker via orthology, IEA based on Havcr2 (Rno)
- HDAC5: marker via orthology, IEA based on Hdac5 (Rno)
- HIF1A: marker via orthology, IEA based on Hif1a (Rno)
- HNRNPA2B1: marker via orthology, IEA based on Hnrnpa2b1 (Rno)
- HNRNPAB: implicated via orthology, IEA based on Hnrnpab (Rno)
- HRH2: marker via orthology, IEA based on Hrh2 (Rno)
- HSF1: marker via orthology, IEA based on Hsf1 (Rno)
- HSPA5: marker via orthology, IEA based on Hspa5 (Rno)
- HSPA8: marker via orthology, IEA based on Hspa8 (Rno)
- HSPB1: marker via orthology, IEA based on Hspb1 (Rno)
- HTRA2: implicated via orthology, IEA based on Htra2 (Rno)
- HTT: marker via orthology, IEA based on Htt (Rno)
- ICAM1: marker via orthology, IEA based on Icam1 (Rno)
- IFNB1: implicated via orthology, IEA based on Ifnb1 (Rno)
- IGF1: marker via orthology, IEA based on Igf1 (Rno)
- IKBKB (inhibitor of nuclear factor kappa B kinase subunit beta): marker via orthology, IEA based on Ikbkb (Rno)
- IL10: implicated via orthology, IEA based on Il10 (Rno)
- IL1B: implicated via orthology, IEA based on Il1b (Rno)
- IL1RN: implicated via orthology, IEA based on Il1rn (Rno) | implicated, IDA PMID:20412072
- IREB2: marker via orthology, IEA based on Ireb2 (Rno)
- ITGAM: marker via orthology, IEA based on Itgam (Rno)
- ITGB3: marker via orthology, IEA based on Itgb3 (Rno)
- ITPR1: marker via orthology, IEA based on Itpr1 (Rno)
- JAK1: marker via orthology, IEA based on Jak1 (Rno)
- JAK2: implicated via orthology, IEA based on Jak2 (Rno)
- JUND: marker via orthology, IEA based on Jund (Rno)
- KCNJ10 (potassium inwardly rectifying channel subfamily J member 10): marker via orthology, IEA based on Kcnj10 (Rno)
- KCNK2: marker via orthology, IEA based on Kcnk2 (Rno)
- KDM1A: marker via orthology, IEA based on Kdm1a (Rno)
- KMT2A (lysine methyltransferase 2A): implicated via orthology, IEA based on Kmt2a (Rno)
- LCN2: marker via orthology, IEA based on Lcn2 (Rno)
- LMNA: implicated via orthology, IEA based on Lmna (Rno)
- LPAR1 (lysophosphatidic acid receptor 1): implicated via orthology, IEA based on Lpar1 (Rno)
- LTBP1: marker via orthology, IEA based on Ltbp1 (Rno)
- LTC4S: implicated, IAGP PMID:19280718; IAGP PMID:20456754
- MADD: marker via orthology, IEA based on Madd (Rno)
- MAP2K4: implicated via orthology, IEA based on Map2k4 (Rno)
- MAP3K5: marker via orthology, IEA based on Map3k5 (Rno)
- MAP4K1 (mitogen-activated protein kinase kinase kinase kinase 1): implicated via orthology, IEA based on Map4k1 (Rno)
- MBD1: marker via orthology, IEA based on Mbd1 (Rno)
- MBD2: marker via orthology, IEA based on Mbd2 (Rno)
- MBD3: marker via orthology, IEA based on Mbd3 (Rno)
- MBP: marker via orthology, IEA based on Mbp (Rno)
- MCFD2: marker via orthology, IEA based on Mcfd2 (Rno)
- MDM2: implicated via orthology, IEA based on Mdm2 (Rno)
- MECP2: marker via orthology, IEA based on Mecp2 (Rno)
- MFF: implicated via orthology, IEA based on Mff (Rno)
- MFN2: marker via orthology, IEA based on Mfn2 (Rno)
- MIR155: marker via orthology, IEA based on Mir155 (Rno)
- MIR223: implicated via orthology, IEA based on Mir223 (Rno)
- MIR375: marker via orthology, IEA based on Mir375 (Rno)
- MMP2 (matrix metallopeptidase 2): implicated via orthology, IEA based on Mmp2 (Rno)
- MMP9: implicated via orthology, IEA based on Mmp9 (Rno)
- MRTFA: marker via orthology, IEA based on Mrtfa (Rno)
- MT1A: marker via orthology, IEA based on Mt1a (Rno), Mt2 (Rno)
- MT1B: marker via orthology, IEA based on Mt2 (Rno)
- MT1E: marker via orthology, IEA based on Mt2 (Rno)
- MT1F: marker via orthology, IEA based on Mt1a (Rno), Mt2 (Rno)
- MT1H: marker via orthology, IEA based on Mt1a (Rno), Mt2 (Rno)
- MT1L: marker via orthology, IEA based on Mt1a (Rno), Mt2 (Rno)
- MT1X: marker via orthology, IEA based on Mt1a (Rno), Mt2 (Rno)
- MT2A (metallothionein 2A): marker via orthology, IEA based on Mt2 (Rno)
- MT3: marker via orthology, IEA based on Mt3 (Rno)
- MTOR: marker via orthology, IEA based on Mtor (Rno)
- MYB (MYB proto-oncogene, transcription factor): marker via orthology, IEA based on Myb (Rno)
- NAMPT: implicated, IDA PMID:25603815 | implicated via orthology, IEA based on Nampt (Rno)
- NEFH: marker via orthology, IEA based on Nefh (Rno)
- NEFL: marker via orthology, IEA based on Nefl (Rno)
- NEFM: marker via orthology, IEA based on Nefm (Rno)
- NF1 (neurofibromin 1): marker via orthology, IEA based on Nf1 (Rno)
- NFKB1: marker via orthology, IEA based on Nfkb1 (Rno)
- NGB: marker via orthology, IEA based on Ngb (Rno)
- NGFR: marker via orthology, IEA based on Ngfr (Rno)
- NOS1: implicated via orthology, IEA based on Nos1 (Rno)
- NOS3: marker via orthology, IEA based on Nos3 (Rno)
- NOTCH1 (notch receptor 1): marker via orthology, IEA based on Notch1 (Rno)
- NOX1 (NADPH oxidase 1): implicated via orthology, IEA based on Nox1 (Rno)
- NQO1: marker via orthology, IEA based on Nqo1 (Rno)
- NRG1: implicated, IMP PMID:31560696; IDA PMID:30206770
- NRP1: marker via orthology, IEA based on Nrp1 (Rno)
- NRXN1: marker via orthology, IEA based on Nrxn1 (Rno)
- NTRK2: marker via orthology, IEA based on Ntrk2 (Rno)
- OCLN: marker via orthology, IEA based on Ocln (Rno)
- OGG1: marker via orthology, IEA based on Ogg1 (Rno)
- OPA1: implicated via orthology, IEA based on Opa1 (Rno)
- OPTN: marker via orthology, IEA based on Optn (Rno)
- PARP1: implicated via orthology, IEA based on Parp1 (Rno)
- PAWR: marker via orthology, IEA based on Pawr (Rno)
- PAX6: marker via orthology, IEA based on Pax6 (Rno)
- PCNA: marker via orthology, IEA based on Pcna (Rno)
- PDE4D: marker via orthology, IEA based on Pde4d (Rno)
- PDYN: marker via orthology, IEA based on Pdyn (Rno)
- PLAT: marker via orthology, IEA based on Plat (Rno)
- PLAU: implicated via orthology, IEA based on Plau (Rno)
- PLXND1: implicated via orthology, IEA based on Plxnd1 (Rno)
- PPARG: implicated via orthology, IEA based on Pparg (Rno)
- PPP1R15A: marker via orthology, IEA based on Ppp1r15a (Rno)
- PPP1R9A: implicated via orthology, IEA based on Ppp1r9a (Rno)
- PPP2R5E: marker via orthology, IEA based on Ppp2r5e (Rno)
- PTAFR: marker via orthology, IEA based on Ptafr (Rno)
- PTEN: marker via orthology, IEA based on Pten (Rno)
- PTGER2: marker via orthology, IEA based on Ptger2 (Rno)
- PTGER4: marker via orthology, IEA based on Ptger4 (Rno)
- PTGIS: implicated via orthology, IEA based on Ptgis (Rno)
- PTN: marker via orthology, IEA based on Ptn (Rno)
- PTPN13: marker via orthology, IEA based on Ptpn13 (Rno)
- PTPN5: marker via orthology, IEA based on Ptpn5 (Rno)
- RACK1: implicated via orthology, IEA based on Rack1 (Rno)
- ROBO1: marker via orthology, IEA based on Robo1 (Rno)
- ROBO2: marker via orthology, IEA based on Robo2 (Rno)
- ROBO4: marker via orthology, IEA based on Robo4 (Rno)
- RPS6: implicated via orthology, IEA based on Rps6 (Rno)
- SEMA3E: marker via orthology, IEA based on Sema3e (Rno)
- SERPINE1: implicated via orthology, IEA based on Serpine1 (Rno)
- SERPINF1: implicated, IMP PMID:18624913
- SGK1: marker via orthology, IEA based on Sgk1 (Rno)
- SHH: marker via orthology, IEA based on Shh (Rno)
- SIN3A: implicated via orthology, IEA based on Sin3a (Rno)
- SIRT6: marker via orthology, IEA based on Sirt6 (Rno)
- SLC12A2 (solute carrier family 12 member 2): marker via orthology, IEA based on Slc12a2 (Rno)
- SLC17A6: marker via orthology, IEA based on Slc17a6 (Rno)
- SLC17A7: marker via orthology, IEA based on Slc17a7 (Rno)
- SLC17A8: marker via orthology, IEA based on Slc17a8 (Rno)
- SLIT2: marker via orthology, IEA based on Slit2 (Rno)
- SMPD3: implicated via orthology, IEA based on Smpd3 (Rno)
- SOCS1: marker via orthology, IEA based on Socs1 (Rno)
- SOD1: implicated, IMP PMID:17110031; IDA PMID:21531066
- SOD2: marker via orthology, IEA based on Sod2 (Rno)
- SOX2: marker via orthology, IEA based on Sox2 (Rno)
- STAT3: implicated via orthology, IEA based on Stat3 (Rno)
- TERT: implicated via orthology, IEA based on Tert (Rno)
- TFPI: implicated, IDA PMID:18067952
- TIA1: marker via orthology, IEA based on Tia1 (Rno)
- TIAL1: marker via orthology, IEA based on Tial1 (Rno)
- TLR2: marker via orthology, IEA based on Tlr2 (Rno)
- TNF (tumor necrosis factor): implicated via orthology, IEA based on Tnf (Rno)
- TNFRSF1A: marker via orthology, IEA based on Tnfrsf1a (Rno)
- TRPC6: implicated via orthology, IEA based on Trpc6 (Rno)
- TRPM2: marker via orthology, IEA based on Trpm2 (Rno)
- UCP2: implicated via orthology, IEA based on Ucp2 (Rno)
- VWF: implicated via orthology, IEA based on Vwf (Rno)
- WNK1: marker via orthology, IEA based on Wnk1 (Rno)
- WNK2: marker via orthology, IEA based on Wnk2 (Rno)
- WNK4: marker via orthology, IEA based on Wnk4 (Rno)
- XRCC1: marker via orthology, IEA based on Xrcc1 (Rno)

Disease: transient cerebral ischemia
A brain ischemia that is characterized by ischemia of brief duration and without resultant tissue death.
Identifier: DOID:224
Synonyms: anterior circulation transient ischemic attack; Brain Stem Ischemia, Transient; Brain Stem Transient Ischemic Attack; Brainstem Transient Ischemic Attack; Brain TIA; Carotid Circulation Transient Ischemic Attack
Parent terms: is a brain ischemia; is a Reperfusion Injury
